Organism: Homo sapiens
Source: Enrichr library Rare Diseases AutoRIF ARCHS4 Predictions
Set type: genes associated with a disease
Resource: https://amp.pharm.mssm.edu/geneshot/

Genes (200):
ABI2, ADCY1, ADGRB2, AFAP1, AFDN, AFF4, AGAP1, AKAP6, AKT3, ANK2, APBA1, APBB1, APLP1, APP, ARHGAP21, ARHGAP33, ARHGAP35, ARHGEF12, ARHGEF9, ARNT2, ATCAY, ATP1A3, ATP9A, B3GAT1, B4GALNT4,
BMPR2, BRSK1, BRSK2, BSN, C14orf132, CACNA2D1, CADM3, CAMSAP2, CDC42BPB, CDK5R1, CELF3, CELSR3, CEP170, CLASP1, CLASP2, CLCN4, CLIP3, CLSTN3, CORO2B, CRMP1, CSRNP3, CTIF, CTNNA2, CTNND2, DBN1,
DCHS1, DCLK1, DCTN1, DIP2C, DIRAS1, DLG4, DNAAF9, DOCK3, DPYSL2, DPYSL3, DPYSL5, DST, DYNC1H1, DYNC1LI2, ELAVL3, ENC1, ENO2, EPB41L1, EXOC6B, FAM131B, FAM168A, FAM219A, FEZ1, FNBP1L, FXYD6,
GALNT17, GAP43, GDI1, GNAO1, GRIA2, GSK3B, HECTD4, HECW1, HIPK2, INA, ITSN1, KALRN, KCNQ2, KCNQ3, KIAA1549L, KIDINS220, KIF1A, KIF1B, KIF3C, KIF5A, KIF5C, KLC1, L1CAM, MAGED4B, MAP1A,
MAP1B, MAP2, MAP4, MAP4K4, MAP6, MAPK8IP1, MAPT, MCF2L, MEGF8, MEIS3, MPDZ, MTCL2, MYH10, NACAD, NAV1, NBEA, NCAM1, NDFIP1, NDRG4, NEO1, NFASC, NLGN2, NMNAT2, NOVA1, NRCAM,
NREP, NRXN1, NRXN2, NSG2, NYAP1, PACS2, PAK3, PALM, PCBP4, PDZD4, PGAP1, PHLDB1, PJA2, PLXNA4, PNMA2, PNMA8A, POU3F3, PPFIA2, PRRC2B, PRRT2, PTPN5, PTPRD, PTPRS, RAB3A, RAB6B,
RABGAP1, RBFOX2, RIMS3, ROBO1, RP3-403A15.5, RTN1, RTN4, RUFY3, RUSC2, SCAMP5, SCD5, SCN2A, SCN3B, SCRN1, SEPTIN3, SEZ6L2, SHC2, SHC3, SLC22A17, SNAP91, SPAG9, SPTAN1, SPTBN1, SRCIN1, ST8SIA2,
STMN2, STMN4, STOX2, STXBP1, SV2A, SYT1, SYT11, TCAF1, TENM4, TMOD2, TNKS, TRIM2, TTC3, TTLL7, TUB, TUBB2A, TUBB2B, TUBB3, UNC13A, USP22, WDFY3, XPR1, YWHAG, ZFYVE9, ZNF704

Set: Familial band heterotopia
